# glycerol-3-phosphate metabolic process

Organism: Bos taurus
Source: Gene Ontology annotations
Aspect: biological process
Evidence codes: IBA biological aspect of ancestor; IEA electronic annotation; ISS sequence or structural similarity

The chemical reactions and pathways involving glycerol-3-phosphate, a phosphoric monoester of glycerol.

Genes annotated directly (2):
- GPD1 (glycerol-3-phosphate dehydrogenase 1): involved in, IEA; ISS; IBA
- GPD2 (glycerol-3-phosphate dehydrogenase 2): involved in, IEA; IBA

Genes annotated directly: involved in, IEA (4):
GK, MOGAT1, GK2, GPAT3

Further genes annotated to more specific terms (3):
- PCK2 (phosphoenolpyruvate carboxykinase 2, mitochondrial)
- GK5 (glycerol kinase 5)
- SLC25A35 (solute carrier family 25 member 35)

Identifier: GO:0006072
Synonyms: glycerol-3-phosphate metabolism
Parent terms: is a alditol phosphate metabolic process
Child terms with annotated genes: glycerol-3-phosphate biosynthetic process (5); glycerol-3-phosphate catabolic process (1)
